GO term: pexophagy
Species: Schizosaccharomyces pombe
Database: Gene Ontology annotations
Description: The selective autophagy process in which a peroxisome is degraded by macroautophagy.
Identifier: GO:0000425
Synonyms: macropexophagy
Parent terms: is a macroautophagy; is a autophagy of peroxisome
Aspect: biological process
Evidence codes: IBA biological aspect of ancestor

Genes annotated directly: involved in, IBA (8):
- atg11 (autophagy associated protein kinase regulator Atg11)
- atg17 (autophagy-associated protein kinase activator Atg17)
- atg1801 (WD repeat-containing protein Atg1801)
- atg1802 (phosphatidylinositol-3,5-bisphosphate binding protein Atg1802)
- atg1803 (WD repeat-containing protein Atg1803)
- atg2 (autophagy-associated protein Atg2)
- pik3 (phosphatidylinositol 3-kinase Pik3)
- vps15 (serine/threonine protein kinase Vps15)
